microRNA set: positive regulation of neurotrophin TRK receptor signaling pathway (GO:0051388)
Species: Rattus norvegicus
Database: miEAA, GO Annotations indirect mature

microRNAs (1):
- rno-let-7d-5p
